# CTP metabolic process (GO:0046036)

Organism: Mus musculus
Source: miEAA, GO Annotations indirect mature

microRNAs (1):
mmu-miR-125b-5p
